Nephrotic syndrome idiopathic steroid-resistant
Homo sapiens, Enrichr library Rare Diseases GeneRIF Gene Lists

Set type: genes associated with a disease
Resource: https://www.ncbi.nlm.nih.gov/gene/about-generif

Genes (43):
CDC42 INF2 CXCL8 IGHE NUP107 PLCE1 CYP3A5 MIR16-1 FCER1G PPP3CA CD247 CD80 SMARCAL1 ACE MYO1E LAMB2 GSTT1 TLR3 IL13 GSTM1 WT1 HLA-DRB1 RAC1 TRPC6 MIF
NPHS2 IL4 TLR4 NPHS1 TFRC FAT1 IL6 NEIL1 SRXN1 GSTP1 MAGI2 TNF PTPRO A1BG HLA-DQB1 APOE ABCB1 NR3C1
